Organism: Homo sapiens
Source: HGNC gene groups

Members (2):
- MIR204
- MIR211

Gene group: MicroRNA MIR204/211 family
References: PMID:20056717.
Identifier: HGNC group 1724
Parent terms: subgroup of MicroRNAs (MIR)
